Organism: Homo sapiens
Source: miEAA, miRTarBase mature

microRNAs (1):
hsa-miR-124-3p

microRNA set: PRB2
